MP:0005161 hematuria
Mus musculus, Enrichr library MGI Mammalian Phenotype 2017

Set type: genes associated with a phenotype

Genes (9):
- Clu (clusterin)
- Col4a3 (collagen, type IV, alpha 3)
- Col4a4 (collagen, type IV, alpha 4)
- Lama5 (laminin, alpha 5)
- Man2a1 (mannosidase 2, alpha 1)
- Mgat2 (mannoside acetylglucosaminyltransferase 2)
- Myh9 (myosin, heavy polypeptide 9, non-muscle)
- Scarf1 (scavenger receptor class F, member 1)
- Txnip (thioredoxin interacting protein)
